# PXK

Organism: Homo sapiens
Source: miEAA, NPInter mature

microRNAs (35):
hsa-miR-20a-3p, hsa-miR-519d-3p, hsa-miR-3119, hsa-miR-4295, hsa-miR-301b-3p, hsa-miR-552-3p, hsa-miR-3133, hsa-miR-141-3p, hsa-miR-642a-5p, hsa-miR-30a-3p, hsa-miR-744-3p, hsa-miR-4315, hsa-miR-106a-3p, hsa-miR-30c-1-3p, hsa-miR-513a-3p, hsa-miR-671-3p, hsa-miR-454-3p, hsa-miR-200a-3p, hsa-miR-30d-3p, hsa-miR-17-3p, hsa-miR-130a-3p, hsa-miR-20b-3p, hsa-miR-106b-3p, hsa-miR-127-3p, hsa-miR-100-3p,
hsa-miR-93-3p, hsa-miR-873-5p, hsa-miR-3666, hsa-miR-526b-3p, hsa-miR-30e-3p, hsa-miR-4290, hsa-miR-30b-3p, hsa-miR-153-3p, hsa-miR-301a-3p, hsa-miR-130b-3p
